# trunk segmentation

Organism: Drosophila melanogaster
Source: Gene Ontology annotations
Aspect: biological process
Evidence codes: IMP mutant phenotype; TAS traceable author statement

Partitioning of the blastoderm embryo into trunk segmental units. In Drosophila, the trunk segments include thoracic segments and abdominal segments A1 to A8.

Genes annotated directly (8):
- en (engrailed): involved in, TAS PMID:15382142
- eve (even skipped): involved in, TAS PMID:15382142
- hb (hunchback): involved in, TAS PMID:15382142
- hh (hedgehog): involved in, TAS PMID:15382142
- hry (hairy): involved in, TAS PMID:15382142
- kni (knirps): involved in, TAS PMID:15382142
- Kr (Kruppel): involved in, TAS PMID:15382142
- Mad (Mothers against dpp): involved in, IMP PMID:19657393

Further genes annotated to more specific terms (7):
Abd-B, Antp, caly, Pc, rt, tsh, Ubx

Identifier: GO:0035290
Parent terms: is a segmentation; part of blastoderm segmentation
Child terms with annotated genes: specification of segmental identity, trunk (7)
